# congenital disorder of glycosylation type II

Organism: Homo sapiens
Source: Rat Genome Database disease ontology annotations
Evidence codes: EXP inferred from experiment; IAGP association of genotype and phenotype

A congenital disorder of glycosylation that involves malfunctioning trimming or processing of the protein-bound oligosaccharide chain.

Genes annotated directly (2):
- ATP6AP1 (ATPase H+ transporting accessory protein 1): IAGP from ClinVar PMID:25741868
- ALG2 (ALG2 alpha-1,3/1,6-mannosyltransferase): EXP from CTD; IAGP from ClinVar; IAGP from ClinVar PMID:25741868; 1 more

Further genes annotated to more specific terms (32):
COG3, COG2, SLC35C1, COG8, DUS4L-BCAP29, UGGT1, SCAF4, STX5, CEP290, MOGS, TMEM165, VMA12, COG1, COG5, B4GALT1, SLC35A1, SLC35A2, ELAC2, COG4, GET4, COG7, ATP6AP2, COG6, VMA22, GALNT2,
SLC39A8, SLC37A4, DUS4L, EDEM3, SSX1, MGAT2, CAMLG

Identifier: DOID:0050571
Synonyms: CDG II; CDGII; congenital disorder of glycosylation type 2
Parent terms: is a congenital disorder of glycosylation
Child terms with annotated genes: congenital disorder of glycosylation type IIbb (1); congenital disorder of glycosylation type IIr (1); congenital disorder of glycosylation type IIt (1); congenital disorder of glycosylation type IIv (1); congenital disorder of glycosylation type IIw (1); congenital disorder of glycosylation type IIy (1); congenital disorder of glycosylation type IIz (1); congenital disorder of glycosylation type IIa (1); congenital disorder of glycosylation type IIb (1); congenital disorder of glycosylation type IIc (1); congenital disorder of glycosylation type IId (1); congenital disorder of glycosylation type IIe (2); congenital disorder of glycosylation type IIf (1); congenital disorder of glycosylation type IIg (1); congenital disorder of glycosylation type IIh (1); congenital disorder of glycosylation type IIi (3); congenital disorder of glycosylation type IIj (1); congenital disorder of glycosylation type IIk (1); congenital disorder of glycosylation type IIl (1); congenital disorder of glycosylation type IIm (2); congenital disorder of glycosylation type IIn (3); congenital disorder of glycosylation type IIo (1); congenital disorder of glycosylation type IIp (1); congenital disorder of glycosylation type IIq (1); immunodeficiency 47 (1); Congenital Disorder of Glycosylation Type IIaa (1); Congenital disorder of glycosylation, type IICC (1)
